# GO0000783 nuclear telomere cap complex

Organism: Mus musculus
Source: miEAA, miRWalk GO mature

microRNAs (2):
mmu-miR-149-5p, mmu-miR-7b-5p
